# cellular response to lithium ion

Organism: Rattus norvegicus
Source: Gene Ontology annotations
Aspect: biological process
Evidence codes: IBA biological aspect of ancestor; IDA direct assay; IEA electronic annotation; IEP expression pattern; ISO sequence orthology; ISS sequence or structural similarity

Any process that results in a change in state or activity of a cell (in terms of movement, secretion, enzyme production, gene expression, etc.) as a result of a lithium (Li+) ion stimulus.

Genes annotated directly (14):
- Nos2 (nitric oxide synthase 2): involved in, IEP PMID:21994254
- Slc13a2 (solute carrier family 13 member 2): involved in, IDA PMID:9691021; IBA; IEA; ISO
- Nts (neurotensin): involved in, IEP PMID:7898306
- Calr (calreticulin): involved in, IEP PMID:16236328
- Cdh1 (cadherin 1): involved in, IEA; ISO
- Gsk3b (glycogen synthase kinase 3 beta): involved in, IEP PMID:18932008
- Lig4 (DNA ligase 4): involved in, IEP PMID:19285016
- Adcy7 (adenylate cyclase 7): involved in, IEA; ISO
- Xrcc4 (X-ray repair cross complementing 4): involved in, IEP PMID:19285016
- Ctnnb1 (catenin beta 1): involved in, IEP PMID:12610652
- Slc13a5 (solute carrier family 13 member 5): involved in, ISS; ISO
- Tph2 (tryptophan hydroxylase 2): involved in, IEP PMID:19840776
- Slc18a1 (solute carrier family 18 member A1): involved in, IEP PMID:11080216
- Gsta4 (glutathione S-transferase alpha 4): involved in, IEP PMID:18082333

Genes annotated directly: acts upstream of or within, ISO (10):
Gsk3a, Fas, Pparg, Fabp4, Nfatc4, Myog, Id2, Cdkn1b, Nfatc3, Shh

Identifier: GO:0071285
Parent terms: is a response to lithium ion; is a cellular response to metal ion
